Organism: Rattus norvegicus
Source: Rat Genome Database disease ontology annotations (part 2 of 2)
Evidence codes: ISO sequence orthology

Genes annotated directly, continued:
- Kat6b: ISO from ClinVar PMID:22077973
- Neb: ISO from ClinVar PMID:25741868
- Idua: ISO from ClinVar PMID:12203999
- Setd1b: ISO from ClinVar PMID:25741868
- Hecw2: ISO from ClinVar PMID:23545411
- Lmbrd2: ISO from ClinVar PMID:25741868
- Spart: ISO from ClinVar PMID:18413476
- Prdm12: ISO from ClinVar PMID:25741868
- Megf8: ISO from ClinVar PMID:25741868
- Sptan1: ISO from ClinVar PMID:25741868
- Camk2d: ISO from ClinVar PMID:25741868
- Gnas: ISO from ClinVar PMID:17161328
- Zmynd11: ISO from ClinVar PMID:22542183
- Wdr19: ISO from ClinVar PMID:23683095
- Wwox: ISO from ClinVar PMID:16199547
- Diaph1: ISO from ClinVar PMID:28492532
- Arhgap31: ISO from ClinVar PMID:25741868
- Hcn2: ISO from ClinVar PMID:25741868
- Wdr20: ISO from ClinVar PMID:25741868
- Kmt2d: ISO from ClinVar PMID:21280141
- Rac3: ISO from ClinVar PMID:25741868
- Pdha1: ISO from ClinVar PMID:10679936
- Twnk: ISO from ClinVar PMID:25741868
- Acsl4: ISO from ClinVar PMID:25741868
- Kdm3b (lysine demethylase 3B): ISO from ClinVar PMID:25741868
- Kidins220: ISO from ClinVar PMID:25741868
- Lama1: ISO from ClinVar PMID:16199547
- Polr3a: ISO from ClinVar PMID:25339210
- Rnu5b1: ISO from ClinVar PMID:25741868
- Frmpd4: ISO from ClinVar PMID:25741868
- Ctnna1: ISO from ClinVar PMID:25741868
- Yars1: ISO from ClinVar PMID:25741868
- Spink5: ISO from ClinVar PMID:25741868
- Ints6: ISO from ClinVar PMID:25741868
- Thoc6 (THO complex subunit 6): ISO from ClinVar PMID:18414213
- Cyfip2: ISO from ClinVar PMID:21107423
- Shank3: ISO from CTD PMID:16284256; ISO from ClinVar PMID:23758743
- Grip1: ISO from ClinVar PMID:21383172
- Pnpt1: ISO from ClinVar PMID:25741868
- Hcfc1: ISO from ClinVar PMID:17576681
- Smad3: ISO from ClinVar PMID:25741868
- Drd2: ISO from CTD PMID:21592505
- Tuba1a: ISO from ClinVar PMID:18414213; ISO PMID:22101068
- Lrp1: ISO from ClinVar PMID:25741868
- Tert: ISO from ClinVar PMID:21483807
- Mtr: ISO from ClinVar PMID:25741868
- Stard9: ISO from ClinVar PMID:25741868
- Col7a1: ISO from ClinVar PMID:10504458
- Aldh7a1: ISO from ClinVar PMID:19142996
- Acvr1: ISO from ClinVar PMID:19085907
- Bmper: ISO from ClinVar PMID:25741868
- Ercc6: ISO from ClinVar PMID:10767341
- Kars1: ISO from ClinVar PMID:25741868
- Hnmt: ISO from ClinVar PMID:25741868
- Emc1: ISO from ClinVar PMID:25741868
- Arx: ISO from ClinVar PMID:25741868
- Adsl (adenylosuccinate lyase): ISO from ClinVar PMID:10090474
- Dync1h1: ISO from ClinVar PMID:18466635
- Dot1l (DOT1 like histone lysine methyltransferase): ISO from ClinVar PMID:37827158
- Ap2s1: ISO from ClinVar PMID:25741868
- Gabra4: ISO from ClinVar PMID:25741868
- Pax6: ISO from ClinVar PMID:12634864
- Clcn6: ISO from ClinVar PMID:25741868
- Nsd1: ISO from ClinVar PMID:12464997
- Ocln: ISO from ClinVar PMID:25741868
- Eri1 (exoribonuclease 1): ISO from ClinVar PMID:25741868
- Spg11: ISO from ClinVar PMID:19105190
- Myh3: ISO from ClinVar PMID:16642020
- Zswim6 (zinc finger, SWIM-type containing 6): ISO from ClinVar PMID:25741868
- Odad2: ISO from ClinVar PMID:25741868
- Ush2a: ISO from ClinVar PMID:10729113
- Col1a2: ISO from ClinVar PMID:25741868
- Ryr1: ISO from ClinVar PMID:11575529
- Klhl7: ISO from ClinVar PMID:21828050
- Smarcd1: ISO from ClinVar PMID:25741868
- Cyp2u1: ISO from ClinVar PMID:23176821
- Pkp2: ISO from ClinVar PMID:17010805
- Zc4h2: ISO from ClinVar PMID:25741868
- Pcdh19: ISO from ClinVar PMID:21053371
- Rfx7: ISO from ClinVar PMID:25741868
- Brat1: ISO from ClinVar PMID:22279524
- Camta1: ISO from ClinVar PMID:25741868
- Tbr1: ISO from ClinVar PMID:25741868
- Nsd2 (nuclear receptor binding SET domain protein 2): ISO from ClinVar PMID:23823660
- Eef1a2: ISO from ClinVar PMID:25741868
- Pde11a: ISO from ClinVar PMID:16767104
- Mmp20: ISO from ClinVar PMID:15744043
- Set (Set nuclear proto-oncogene): ISO from ClinVar PMID:25741868
- Acp5: ISO from ClinVar PMID:21217752
- Grin2b: ISO from ClinVar PMID:25741868
- Als2: ISO from ClinVar PMID:32581362
- Edrf1: ISO from ClinVar PMID:25741868
- Kdm1a (lysine demethylase 1A): ISO from ClinVar PMID:25741868
- Myo7a: ISO from ClinVar PMID:16470552
- Hexb: ISO from ClinVar PMID:16199547
- Arf3: ISO from ClinVar PMID:25741868
- Surf1: ISO from ClinVar PMID:25741868
- Uba2: ISO from ClinVar PMID:25741868
- Rogdi (rogdi atypical leucine zipper): ISO from ClinVar PMID:22424600
- Gatm: ISO from ClinVar PMID:25741868
- Mrtfb (myocardin related transcription factor B): ISO from ClinVar PMID:25741868
- Bcap31: ISO from ClinVar PMID:25741868
- Kdm5b: ISO from ClinVar PMID:25741868
- Ahdc1: ISO from ClinVar PMID:24791903
- Gnao1: ISO from ClinVar PMID:25741868
- Slc9a6 (solute carrier family 9 member A6): ISO from ClinVar PMID:25741868
- Bcl11a: ISO from ClinVar PMID:12196208
- Tuba1b: ISO from ClinVar PMID:25741868
- Pdcd10: ISO from ClinVar PMID:24689081
- Arhgap32: ISO from ClinVar PMID:25741868
- Pitx2: ISO from ClinVar PMID:28492532
- Aloxe3 (arachidonate epidermal lipoxygenase 3): ISO from ClinVar PMID:16116617
- Nalcn: ISO from ClinVar PMID:25683120
- Syp: ISO from ClinVar PMID:25741868
- Mecp2: ISO from ClinVar PMID:10508514; ISO from CTD PMID:19559301
- Pak3: ISO from ClinVar PMID:25741868
- Dmd: ISO from ClinVar PMID:15643612
- Pkhd1 (PKHD1 ciliary IPT domain containing fibrocystin/polyductin): ISO from ClinVar PMID:25741868
- Cntnap2: ISO from ClinVar PMID:19896112
- Pign: ISO from ClinVar PMID:16199547
- Slc13a5: ISO from ClinVar PMID:25741868
- Tango2: ISO from ClinVar PMID:25741868
- Dmap1: ISO from ClinVar PMID:25741868
- Pla2g6: ISO from ClinVar PMID:18414213
- Polr2a: ISO from ClinVar PMID:25741868
- Ehmt1: ISO from ClinVar PMID:15805155
- Dlat: ISO from ClinVar PMID:25741868
- Actb (actin, beta): ISO from ClinVar PMID:12325076
- Chd7: ISO from ClinVar PMID:16400610
- Sema3c (semaphorin 3C): ISO from ClinVar PMID:25741868
- Acsf3: ISO from ClinVar PMID:25741868
- Trpc5: ISO from ClinVar PMID:25741868
- Jag1: ISO from ClinVar PMID:16575836
- Col4a1: ISO from ClinVar PMID:17078022
- Aff3: ISO from ClinVar PMID:25741868
- Pgap3: ISO from ClinVar PMID:17576681
- Nsun2: ISO from ClinVar PMID:17576681
- Vcp: ISO from ClinVar PMID:25741868
- Alg14: ISO from ClinVar PMID:25741868
- Frmd5: ISO from ClinVar PMID:25741868
- Grin1: ISO from ClinVar PMID:25741868
- Mto1: ISO from ClinVar PMID:22608499
- Tecpr2: ISO from ClinVar PMID:25741868
- Wfs1: ISO from ClinVar PMID:22662265
- Megf10: ISO from ClinVar PMID:25741868
- Dync2i1 (dynein 2 intermediate chain 1): ISO from ClinVar PMID:25741868
- Stag2: ISO from ClinVar PMID:25741868
- Rab5b: ISO from ClinVar PMID:25741868
- Herc1: ISO from ClinVar PMID:28492532
- Avpr2: ISO from ClinVar PMID:15872203
- Ddc: ISO from ClinVar PMID:25001633
- Phf21a: ISO from ClinVar PMID:25741868
- Gjb2: ISO from ClinVar PMID:10049954
- Trappc9: ISO from ClinVar PMID:25741868
- Slc25a13: ISO from ClinVar PMID:11153906
- L1cam: ISO from ClinVar PMID:10797421
- Chrna4: ISO from CTD PMID:20805988
- Scn2a: ISO from ClinVar PMID:18414213; ISO from ClinVar PMID:23708187
- Lrig2 (leucine-rich repeats and immunoglobulin-like domains 2): ISO from ClinVar PMID:25741906
- Cdc45: ISO from ClinVar PMID:28492532
- Naa15: ISO from ClinVar PMID:25741868
- Glud1: ISO from ClinVar PMID:10636977
- Mipep: ISO from ClinVar PMID:24033266
- Nrxn2: ISO from ClinVar PMID:21424692
- Gnb1: ISO from ClinVar PMID:19344873
- Cdh23: ISO from ClinVar PMID:18429043
- Cars2: ISO from ClinVar PMID:25741868
- Sdhb: ISO from ClinVar PMID:16080530
- Ryr3 (ryanodine receptor 3): ISO from ClinVar PMID:10664581
- Kcnc1: ISO from ClinVar PMID:25741868
- Knl1: ISO from ClinVar PMID:18414213
- Ptprc: ISO from ClinVar PMID:28492532
- Xrcc4: ISO from ClinVar PMID:25741868
- Prmt9: ISO from ClinVar PMID:25741868
- Kansl1: ISO from ClinVar PMID:20301783
- Ccdc88c: ISO from ClinVar PMID:18414213
- Marveld2: ISO from ClinVar PMID:25741868
- Huwe1: ISO from ClinVar PMID:18252223
- Sox6: ISO from ClinVar PMID:25741868
- Foxg1: ISO from ClinVar PMID:1356269
- Acox1: ISO from ClinVar PMID:25741868
- Parn: ISO from ClinVar PMID:25741868
- Bbs5: ISO from ClinVar PMID:19797195
- Nphp1: ISO from ClinVar PMID:16199547
- Tanc2: ISO from ClinVar PMID:25741868
- Slc9a7: ISO from ClinVar PMID:25741868
- Rnu12: ISO from ClinVar PMID:25741868
- Nup214: ISO from ClinVar PMID:25741868
- Zmym3: ISO from ClinVar PMID:24721225
- Syt2: ISO from ClinVar PMID:25192047
- Pten: ISO from ClinVar PMID:10866302; ISO from CTD PMID:18759867
- Ednrb: ISO from ClinVar PMID:25741868
- Pou3f3: ISO from ClinVar PMID:25741868
- Cbl: ISO from ClinVar PMID:20619386; ISO from CTD PMID:20694012
- Vhl: ISO from ClinVar PMID:10878807
- Ugp2: ISO from ClinVar PMID:25741868
- Camkmt: ISO from CTD PMID:26247364
- Setd1a: ISO from ClinVar PMID:25741868
- Ccnd2 (cyclin D2): ISO from ClinVar PMID:25741868
- Dscam: ISO from ClinVar PMID:28191889
- Upf1: ISO from ClinVar PMID:25741868
- Ppp5c: ISO from ClinVar PMID:35361529
- Fbn2 (fibrillin 2): ISO from ClinVar PMID:28492532
- Gnb5: ISO from ClinVar PMID:25741868
- Actl6b: ISO from ClinVar PMID:25741868
- Wdr37: ISO from ClinVar PMID:25741868
- Slc25a46: ISO from ClinVar PMID:25741868
- Flna: ISO from ClinVar PMID:28492532
- Pigb: ISO from ClinVar PMID:25741868
- Kif11: ISO from ClinVar PMID:25741868
- Gfap (glial fibrillary acidic protein): ISO from ClinVar PMID:11138011
- Pex7 (peroxisomal biogenesis factor 7): ISO from ClinVar PMID:25741868
- Gria4 (glutamate ionotropic receptor AMPA type subunit 4): ISO from ClinVar PMID:25741868
- Tctn3: ISO from ClinVar PMID:25741868
- Ncam2: ISO from ClinVar PMID:25741868
- Porcn (porcupine O-acyltransferase): ISO from ClinVar PMID:25741874
- Mib1 (MIB E3 ubiquitin protein ligase 1): ISO from ClinVar PMID:25741868
- Dhdds: ISO from ClinVar PMID:25741868
- Csnk2a1: ISO from ClinVar PMID:11574463
- Sdha: ISO from ClinVar PMID:20484225
- Dnm1: ISO from ClinVar PMID:25741868
- Trmt1: ISO from ClinVar PMID:25741868
- Deaf1: ISO from ClinVar PMID:24668509
- Brca2: ISO from ClinVar PMID:20104584
- Ep300: ISO from ClinVar PMID:25741868
- Dnmt3a: ISO from ClinVar PMID:24614070
- Nbas: ISO from ClinVar PMID:25741868
- Cacna1d: ISO from ClinVar PMID:25741868
- Gria1: ISO from ClinVar PMID:23033978
- Nexmif: ISO from ClinVar PMID:23615299
- Tra2b: ISO from ClinVar PMID:25741868
- Zbtb18: ISO from ClinVar PMID:25741868
- Nans: ISO from CTD PMID:27213289
- Naxd: ISO from ClinVar PMID:25741868
- Fryl (FRY like transcription coactivator): ISO from ClinVar PMID:25741868
- Tubb3: ISO from ClinVar PMID:18414213
- Tmem208: ISO from ClinVar PMID:25741868
- Arv1: ISO from ClinVar PMID:25741868
- Stxbp1: ISO from ClinVar PMID:18414213
- Setd2: ISO from ClinVar PMID:25741868
- Chd5: ISO from ClinVar PMID:25741868
- Gch1: ISO from ClinVar PMID:23660475
- Slc4a4: ISO from CTD PMID:18614622
- Kdm6a: ISO from ClinVar PMID:23076834
- Hgd: ISO from ClinVar PMID:10594001
- Rab11a: ISO from ClinVar PMID:25741868
- Kynu: ISO from ClinVar PMID:25741868
- Fam20c: ISO from ClinVar PMID:25741868
- Asxl1 (ASXL transcriptional regulator 1): ISO from ClinVar PMID:16412590
- Slc26a4: ISO from ClinVar PMID:10700480
- Tlr9: ISO from ClinVar PMID:32641753
- Fbxw7: ISO from ClinVar PMID:25741868
- Trpm3: ISO from ClinVar PMID:25741868
- Map3k7: ISO from ClinVar PMID:25741868
- Bsn: ISO from ClinVar PMID:25741868
- Pgap2: ISO from ClinVar PMID:25741868
- Ebf3: ISO from ClinVar PMID:25741868
- Sms: ISO from ClinVar PMID:25741868
- Extl3: ISO from ClinVar PMID:25741868
- Ghrhr: ISO from ClinVar PMID:12444890
- Mmachc: ISO from ClinVar PMID:16311595
- Tubb4b: ISO from ClinVar PMID:25741868
- Wars1: ISO from ClinVar PMID:36937954
- Itsn1: ISO from ClinVar PMID:25741868
- Cpap (centrosome assembly and centriole elongation protein): ISO from ClinVar PMID:15793586
- Kmt2c: ISO from ClinVar PMID:22726846
- Med12: ISO from ClinVar PMID:10405444; ISO from ClinVar PMID:25741868
- Rnf43: ISO from ClinVar PMID:25741868
- Notch2: ISO from ClinVar PMID:25741868
- Fam177a1: ISO from ClinVar PMID:25741868
- Brwd3: ISO from ClinVar PMID:36937954
- Slc6a1: ISO from ClinVar PMID:25363768
- Clcn4: ISO from ClinVar PMID:23647072
- Ckap5: ISO from ClinVar PMID:12569123
- Slitrk6: ISO from ClinVar PMID:25741897
- Pmp22: ISO from ClinVar PMID:10399754; ISO from CTD PMID:17275665
- Nrxn1: ISO from ClinVar PMID:25741868
- Ezh1: ISO from ClinVar PMID:25741868
- Eif2ak2: ISO from ClinVar PMID:25741868
- Leo1: ISO from ClinVar PMID:25741868
- Alx4: ISO from ClinVar PMID:19692347
- Tp63: ISO from ClinVar PMID:10535733
- Zdhhc15: ISO from ClinVar PMID:25741868
- Ghsr: ISO from ClinVar PMID:14715843
- Atp5f1a: ISO from ClinVar PMID:23599390
- Rars1: ISO from ClinVar PMID:24777941
- Ndp: ISO from ClinVar PMID:21681106
- Tbl1xr1: ISO from ClinVar PMID:26769062
- Wfdc17: ISO from ClinVar PMID:21681106
- Slc16a2 (solute carrier family 16 member 2): ISO from ClinVar PMID:25741868
- Ntrk1: ISO from ClinVar PMID:10982191
- Tsc2: ISO from ClinVar PMID:17576681
- Fgf10: ISO from ClinVar PMID:25741868
- Tmem87b: ISO from ClinVar PMID:25741868
- Rfx3: ISO from ClinVar PMID:25741868
- Cr2: ISO from ClinVar PMID:22035880
- Ush1c: ISO from ClinVar PMID:10973247
- Tbl1x: ISO from ClinVar PMID:22050706
- Cul4b: ISO from ClinVar PMID:10978355
- Sin3a: ISO from ClinVar PMID:25741868
- Stag1: ISO from ClinVar PMID:25741868
- Slc19a3 (solute carrier family 19 member 3): ISO from ClinVar PMID:23423671
- Col4a2 (collagen type IV alpha 2 chain): ISO from ClinVar PMID:22209247
- Bbs12: ISO from ClinVar PMID:20827784
- Tubb4a: ISO from ClinVar PMID:24526230
- Zbtb10: ISO from ClinVar PMID:25741868
- Epg5: ISO from ClinVar PMID:25741868
- Samd9: ISO from ClinVar PMID:25741868
- Gk: ISO from ClinVar PMID:25741868
- Hesx1: ISO from ClinVar PMID:25741868
- Camk2a: ISO from ClinVar PMID:25741868
- Ofd1: ISO from ClinVar PMID:25741868
- Rnaseh2b: ISO from ClinVar PMID:16845400
- Rnu4-2: ISO from ClinVar PMID:25741868
- Auts2: ISO from ClinVar PMID:21681106
- Smarcb1: ISO from ClinVar PMID:23906836
- Msto1: ISO from ClinVar PMID:25741868
- Kcnv2: ISO from ClinVar PMID:17896311
- Bicd2: ISO from ClinVar PMID:25741868
- Foxp1: ISO from ClinVar PMID:16199547
- Abcc6: ISO from ClinVar PMID:10835643
- Dhx30: ISO from ClinVar PMID:25741868
- Bptf: ISO from ClinVar PMID:25741868
- Phactr1: ISO from ClinVar PMID:25741868
- Traf7: ISO from ClinVar PMID:25741868
- Osgep: ISO from ClinVar PMID:25741868
- Kcnq3: ISO from ClinVar PMID:16883520
- Slc17a5: ISO from ClinVar PMID:24767253
- Sbds: ISO from ClinVar PMID:12496757
- Stambp: ISO from CTD PMID:23542699
- Rere: ISO from ClinVar PMID:25741868
- Vps13b: ISO from ClinVar PMID:12730828
- Stx1b: ISO from ClinVar PMID:25362483
- Atrx: ISO from ClinVar PMID:10632111
- Col11a2: ISO from ClinVar PMID:15372529
- Pycr1 (pyrroline-5-carboxylate reductase 1): ISO from ClinVar PMID:19648921
- Pafah1b1: ISO from ClinVar PMID:10441340
- Mpc1: ISO from ClinVar PMID:25741868
- Col12a1 (collagen type XII alpha 1 chain): ISO from ClinVar PMID:16199547
- Med13: ISO from ClinVar PMID:25741868
- Lmx1b: ISO from ClinVar PMID:25741868
- Pou3f2: ISO from ClinVar PMID:25741868
- Raf1: ISO from ClinVar PMID:17603482
- Coq8a: ISO from ClinVar PMID:18319074
- Tmem161b: ISO from ClinVar PMID:36669111
- Atp5po: ISO from ClinVar PMID:25741868
- Glul: ISO from ClinVar PMID:25741868
- Pmm1: ISO from ClinVar PMID:9070917
- Ndufaf8: ISO from ClinVar PMID:25741868
- Parp10: ISO from ClinVar PMID:25741868
- Cdk10: ISO from ClinVar PMID:25741868
- Tubb5: ISO from ClinVar PMID:25741868
- Trpm4: ISO from ClinVar PMID:21887725
- H3f3b: ISO from ClinVar PMID:25741868
- H3f3a: ISO from ClinVar PMID:25741868
- Lrp4: ISO from ClinVar PMID:25741868
- Wdfy4: ISO from CTD PMID:30559488
- Mbtps2: ISO from ClinVar PMID:25741868
- Myo15a: ISO from ClinVar PMID:24033266
- Abca4: ISO from ClinVar PMID:10958761
- Pepd: ISO from ClinVar PMID:28492532
- Btd: ISO from ClinVar PMID:10206677
- Arid1a: ISO from ClinVar PMID:25741868
- Tafazzin: ISO from ClinVar PMID:25741868
- Skic3 (SKI3 subunit of superkiller complex): ISO from ClinVar PMID:20176027
- Xiap: ISO from ClinVar PMID:19398375
- Nars1: ISO from ClinVar PMID:25741868
- Mycbp2: ISO from ClinVar PMID:25741868
- Vwa8: ISO from ClinVar PMID:34660594
- Kdm6b: ISO from ClinVar PMID:25741868
- Ube2i: ISO from ClinVar PMID:25741868
- Slc29a3: ISO from ClinVar PMID:18940313
- Upf3b: ISO from ClinVar PMID:16199547
- Poc1a: ISO from ClinVar PMID:25741868
- Sptbn4: ISO from ClinVar PMID:25741868
- Hnrnpr: ISO from ClinVar PMID:16757948
- Kptn: ISO from ClinVar PMID:24239382
- Pc: ISO from ClinVar PMID:25741903
- Gabbr2: ISO from ClinVar PMID:25741868
- Ndufa10: ISO from ClinVar PMID:25741868
- Grin2d: ISO from ClinVar PMID:25741868
- Ap1s2: ISO from ClinVar PMID:17186471
- Ogt: ISO from ClinVar PMID:12724313
- Map2k1: ISO from ClinVar PMID:17366577
- Grin2a: ISO from ClinVar PMID:21681106
- Ap1g1: ISO from ClinVar PMID:25741868
- Nfix: ISO from ClinVar PMID:25741868
- Cenpf: ISO from ClinVar PMID:25741868
- Adgrb1: ISO from ClinVar PMID:25741868
- Cnot1: ISO from ClinVar PMID:25741868
- Champ1: ISO from ClinVar PMID:23020937
- Crebbp: ISO from ClinVar PMID:16757948
- Umps: ISO from ClinVar PMID:25741868
- C1h19orf12: ISO from ClinVar PMID:23166001
- Slc52a3: ISO from ClinVar PMID:21512156
- Tlk2: ISO from ClinVar PMID:25741868
- Gls: ISO from ClinVar PMID:25741868
- Myo5a: ISO from ClinVar PMID:25741868
- Rac1: ISO from ClinVar PMID:25741868
- Piezo2: ISO from ClinVar PMID:24726473
- Ift172: ISO from ClinVar PMID:24140113
- Aff2: ISO from ClinVar PMID:25741868
- Cask: ISO from ClinVar PMID:18414213
- Lrrc8a: ISO from ClinVar PMID:25741868
- Hdac8 (histone deacetylase 8): ISO from ClinVar PMID:20301283
- Col2a1: ISO from ClinVar PMID:28492532
- Setbp1: ISO from ClinVar PMID:16199547
- Tubg1: ISO from ClinVar PMID:25741868
- Alms1: ISO from ClinVar PMID:17594715
- Ntrk2: ISO from CTD PMID:15494731; ISO from ClinVar PMID:25741868
- Man2b1: ISO from ClinVar PMID:15035660
- Hspb9 (heat shock protein family B (small) member 9): ISO from CTD PMID:31546644
- Med12l: ISO from ClinVar PMID:25741868
- Pacs2: ISO from ClinVar PMID:25741868
- Kmt2e: ISO from ClinVar PMID:25741868
- Srcap: ISO from ClinVar PMID:23621943
- Tbc1d24: ISO from ClinVar PMID:23526554
- Eprs1: ISO from ClinVar PMID:25741868
- Nfia: ISO from ClinVar PMID:25741868
- Sox9: ISO from ClinVar PMID:12783851
- Myh7: ISO from ClinVar PMID:10862102
- Man1b1: ISO from ClinVar PMID:24566669
- Rlim: ISO from ClinVar PMID:25741868
- Celsr2: ISO from ClinVar PMID:26539891
- Neurog3: ISO from ClinVar PMID:25741868
- Cntn6 (contactin 6): ISO from ClinVar PMID:21681106
- Notch3: ISO from ClinVar PMID:25394726
- Trrap: ISO from ClinVar PMID:25741868
- Meis2: ISO from ClinVar PMID:25741868
- Arfgap1: ISO from CTD PMID:20805988
- Caprin1: ISO from ClinVar PMID:25741868
- Shox1: ISO from ClinVar PMID:21681106
- Kirrel3: ISO from ClinVar PMID:25741868
- Impdh2: ISO from ClinVar PMID:25741868
- Glb1: ISO from ClinVar PMID:16314480
- Msh2: ISO from ClinVar PMID:25186627
- Mapk3: ISO from CTD PMID:30559488
- Dennd5b: ISO from ClinVar PMID:25741868
- Smarca4: ISO from ClinVar PMID:25741868
- Ppp2r1a: ISO from ClinVar PMID:25741868
- Wdr45: ISO from ClinVar PMID:23176820
- Ash2l: ISO from ClinVar PMID:26539891
- Get4: ISO from ClinVar PMID:32395830
- Zfp592: ISO from ClinVar PMID:25741868
- Mvk: ISO from ClinVar PMID:10369261
- Togaram1: ISO from ClinVar PMID:32453716
- Nus1: ISO from ClinVar PMID:25741868
- Cit: ISO from ClinVar PMID:25741868
- Son: ISO from ClinVar PMID:25741868
- Dip2c: ISO from ClinVar PMID:25741868
- Lamb1: ISO from ClinVar PMID:25741868
- Zfp532: ISO from ClinVar PMID:25741868
- Kcnh1: ISO from ClinVar PMID:25741868
- Aco2: ISO from ClinVar PMID:25741868
- Kat2a (lysine acetyltransferase 2A): ISO from ClinVar PMID:25741868
- Abcc9: ISO from ClinVar PMID:22608503
- Stt3a: ISO from ClinVar PMID:25741868
- Ptpn23: ISO from ClinVar PMID:25741868
- Ddx3x: ISO from ClinVar PMID:12535527
- Mast1: ISO from ClinVar PMID:25741868
- Hnrnpu: ISO from ClinVar PMID:22678713
- Kctd7: ISO from ClinVar PMID:25741868
- St3gal5: ISO from ClinVar PMID:25741868
- Dpagt1 (dolichyl-phosphate N-acetylglucosaminephosphotransferase 1): ISO from ClinVar PMID:22742743
- Smc1a: ISO from ClinVar PMID:17273969
- Bbs2: ISO from ClinVar PMID:25741868
- Sox5: ISO from ClinVar PMID:25741868
- Kdm5a: ISO from ClinVar PMID:25741868
- Wac: ISO from ClinVar PMID:23033978
- Gabrb3: ISO from ClinVar PMID:24909990
- Rapsn: ISO from ClinVar PMID:16931511
- Pccb: ISO from ClinVar PMID:25741868
- Mid1 (midline 1): ISO from ClinVar PMID:28492532
- Tcf4: ISO from ClinVar PMID:12848929
- Tmco1: ISO from ClinVar PMID:25741868
- Gbe1: ISO from ClinVar PMID:25741868
- Tmem67: ISO from ClinVar PMID:19466712

Genes annotated directly: ISO from ClinVar (136):
Cyb5r3, Myo9a, Vars1, Ift140, Intu, Otud7a, Igdcc4, Ubr7, Eif2s3, Ptpn4, Arfgef2, Spast, Las1l, Jarid2, Aar2, Gnai1, Nr2f2, Med23, Ca8, Prps1, Prkce, Bfsp2, Ikzf1, Kcnk3, Yy1,
Lrpprc, Scyl1, Atp2b2, Msl2, Gpd1, Iars1, Eif5a, Kpna4, Jade2, Pqbp1, Pum1, Gpr85, Nfe2l1, Adgrv1, Zbtb20, Dhx9, Ptprt, Scaper, Ranbp2, Basp1, Gtpbp3, Ncor1, Ank3, Sim1, Chd1,
Plxnb3, Rubcn, Ints1, Foxp4, Tgds, Cdh4, Cux1, Fitm2, Cd46, Grn, Rpl10, Cntn2, Nemf, Notch1, Eps8, Dhfr, Htr2c, Elavl2, Pip5k1c, Ubn2, Borcs5, Myo3a, Zfp711, Unc13b, Usp7,
Senp7, Rps6kc1, Fmr1, Herc2, Naa30, Smarca5, Pik3ap1, Agtpbp1, Akt3, Pelp1, Fhip2a, Phf8, Tti2, Cdon, Sim2, Dph1, Eif4a2, Dlgap2, Rbpj, Tmem63b, Papss1, Fat3, Npr2, Trmt10c, Atp1b1,
Znf865, Pcnt, Pax5, Snrnp200, Nrp2, Gys2, Tomm7, Pibf1, Syngap1, Nr2f1, Zic1, Dse, Wnt7a, Matn4, Baz2b, Nkap, Bmp2, Snrnp70, Crym, Hivep2, Aspm, Cog4, Col27a1, Dock3, Phf6,
Pclo, Stat1, Cacna1i, Ddx5, Lrp1b, Chchd4, Adcy2, Bcas3, Pde10a, Lingo1, Mbd5

Further genes annotated to more specific terms (79):
Adamtsl2, Adgrl1, Adh5, Agrn, Ano3, Arpc4, Brf1, C18h18orf32, Cacna2d2, Cars1, Cdk5, Clcn7, Coasy, Colec10, Colec11, Copb2, Ctbp1, Dicer1, Dph5, Eef2, Ercc2, Exoc2, Exosc3, Farsa, Farsb,
Fgfr1, Flvcr1, Fto, Fzd3, Golga2, Gsx2, Heatr5b, Hsd17b4, Ikzf2, Il12rb2, Ints8, Irak1bp1, Kcna4, Kcnj6, Kctd3, Kif21a, Knstrn, Lrrc32, Lrrk1, Manf, Masp1, Med11, Neurog1, Nfe2l2, Nubpl,
Nusap1, Osm, Oxr1, Pam16, Pi4ka, Praf2, Prdm13, Qrich1, Rala, Rps23, Sephs1, Sh3pxd2b, Slf2, Spag1, Sptbn2, Stat2, Syne1, Tet3, Tkt, Tmlhe, Trnt1, Tsen2, Tsen54, Tubgcp2, Ube4a,
Usp18, Wls, Zfp148, Zfp462

Disease: Developmental Disabilities
Disorders in which there is a delay in development based on that expected for a given age level or stage of development. These impairments or disabilities originate before age 18, may be expected to continue indefinitely, and constitute a substantial impairment. Biological and nonbiological factors are involved in these disorders. (From American Psychiatric Glossary, 6th ed)
Identifier: DOID:9008086
Synonyms: Child Development Deviation; Child Development Deviations; Child Development Disorder; Child Development Disorders; Child Development Disorders, Specific; Developmental Delay
Parent terms: is a Neurodevelopmental Disorders
Child terms with annotated genes: AGAT deficiency (1); Ogden syndrome (1); succinic semialdehyde dehydrogenase deficiency (1); 3MC syndrome 3 (3); periventricular nodular heterotopia 7 (1); Arboleda-Tham syndrome (3); cerebellar hypoplasia (80); brachycephaly, trichomegaly, and developmental delay (1); developmental delay, hypotonia, and impaired language (1); early-onset epilepsy 2 (1); Zaki syndrome (1); diphthamide deficiency syndrome (4); cerebellar atrophy, developmental delay, and seizures (1); cerebellar atrophy with seizures and variable developmental delay (2); immunodeficiency, developmental delay, and hypohomocysteinemia (1); ICHAD syndrome (1); sideroblastic anemia with B-cell immunodeficiency, periodic fevers, and developmental delay (1); microcephaly, seizures, and developmental delay (2); Bainbridge-Ropers syndrome (1); cerebellofaciodental syndrome (1); AMED syndrome (1); congenital limbs-face contractures-hypotonia-developmental delay syndrome (2); osteosclerotic metaphyseal dysplasia (1); DeSanto-Shinawi syndrome (1); hypotonia, ataxia, and delayed development syndrome (1); complex cortical dysplasia with other brain malformations 15 (1); Siddiqi syndrome (1); Pierpont syndrome (1); hypermethioninemia due to adenosine kinase deficiency (1); Oliver-McFarlane syndrome (1); Cohen syndrome (2); Frank-Ter Haar syndrome (1); Bosch-Boonstra-Schaaf optic atrophy syndrome (1); congenital heart defects, dysmorphic facial features, and intellectual developmental disorder (1); spondylometaphyseal dysplasia Megarbane-Dagher-Melike type (1); KINSSHIP syndrome (1); DEVELOPMENTAL DELAY WITH DYSMORPHIC FACIES AND DENTAL ANOMALIES (1); DEVELOPMENTAL DELAY, IMPAIRED SPEECH, AND BEHAVIORAL ABNORMALITIES (2); Cleft Palate, Proliferative Retinopathy, and Developmental Delay (1); Nizon-Isidor Syndrome (1); Roifman-Chitayat Syndrome (2); DEVELOPMENTAL DELAY, INTELLECTUAL DISABILITY, OBESITY, AND DYSMORPHIC FEATURES (2); Turnpenny-Fry Syndrome (1); DEVELOPMENTAL DELAY, IMPAIRED GROWTH, DYSMORPHIC FACIES, AND AXONAL NEUROPATHY (2); Arthrogryposis, Cleft Palate, Craniosynostosis, and Impaired Intellectual Development (1); Osteoporosis, Childhood- or Juvenile-Onset, with Developmental Delay (1); TRIOKINASE AND FMN CYCLASE DEFICIENCY SYNDROME (1); Rajab Interstitial Lung Disease with Brain Calcifications (3); Pseudo-TORCH Syndrome (3); Developmental Delay with Hypotonia, Myopathy, and Brain Abnormalities (1); Lamb-Shaffer Syndrome (1); Microcephaly, Cataracts, Impaired Intellectual Development, and Dystonia with Abnormal Striatum (1); Growth Retardation, Developmental Delay, Coarse Facies, and Early Death (1); LEUKOENCEPHALOPATHY, DEVELOPMENTAL DELAY, AND EPISODIC NEUROLOGIC REGRESSION SYNDROME (1); Li-Campeau Syndrome (1); Glycosylphosphatidylinositol Biosynthesis Defect 25 (1); KOHLSCHUTTER-TONZ SYNDROME-LIKE (1); CEREBELLAR DYSFUNCTION, IMPAIRED INTELLECTUAL DEVELOPMENT, AND HYPOGONADOTROPIC HYPOGONADISM (1); Faundes-Banka Syndrome (1); DEVELOPMENTAL DELAY, HYPOTONIA, MUSCULOSKELETAL DEFECTS, AND BEHAVIORAL ABNORMALITIES (1)
